Organism: Homo sapiens
Source: Enrichr library Cancer Cell Line Encyclopedia
Set type: genes highly expressed in a cancer cell line relative to other lines
Resource: https://portals.broadinstitute.org/ccle/home

Genes (107):
ACTA1 ACTG2 ACVR2A ADAMTS8 BAALC BOC BYSL C1QTNF1 C1R C3orf80 CACNA1C CALHM5 CCDC102B CCDC149 CCN4 CCND3 CDK6 CH25H CHL1 CHST8 COL14A1 COL6A1 COPS8 CRLF1 CSF1
CXCL12 CXCL13 DCHS1 DCN EMILIN1 ENTPD1 EPHA5 FBLN7 FLT3LG FOXF1 FOXF2 GDF5 GLDN GLIS1 GPM6A GPR15 GRIA4 GUCA1B HCN2 HS6ST3 HTRA3 IFITM10 IL18BP INSC ITGA11
ITGA8 LBP LINC00619 LOC149773 LOC400550 LRRC66 MAP3K6 MASP1 MDM2 MED20 MEOX2 MIR9-2HG MLLT1 NDP NPAS3 OLFML2B PCDH18 PCDHB3 PCDHGA11 PCOLCE PDE5A PDGFRB PLPPR4 PODNL1 POPDC1
POU6F1 PRDM6 PRRX2 RASL11A S1PR3 SALL1 SAMD11 SCARA5 SCARF2 SFRP2 SFRP4 SHISAL1 SLC14A1 SLCO2A1 SNED1 SOD3 ST8SIA1 ST8SIA5 TACR1 TAF8 TDO2 TMEM100 TNFSF12 TP53I11 TRPC3
TSPAN11 TSPAN18 VCAM1 VSTM4 WFDC1 WNT2 ZNF295-AS1

Gene list: CCFSTTG1 CENTRAL NERVOUS SYSTEM
